Transcription factor: Ebf2 (early B cell factor 2) (part 1 of 5)
Species: Mus musculus
Database: UniBind robust binding sites
Method: ChIP-seq peaks with a well-placed motif match, within 1000 bases of a transcription start site; from most of the collection's experiments

Genes with a site, most supported first (13711):
Fam135a, Gm37580, Stat1, Fam117b, Nbeal1, Aamp, Pnkd, Cnppd1, Retreg2, Sh3bp4, Mlph, Lrrfip1, Hdlbp, Septin2, Sept2, Phlpp1, Gm20753, Epb41l5, Steap3, Nucks1, Dstyk, Plekha6, Gm38140, Rabif, Arl8a,
Arpc5, Rgl1, Tor1aip2, Mir199a-2, Dnm3os, Gm20743, Pogk, Dedd, Opn3, Chml, Sdccag8, Cep170, Sde2, Tmem63a, Srp9, Ptpn14, Ppp2r5a, Nek2, Gm38037, Mthfd1l, Ccdc170, Utrn, Fuca2, Hbs1l, Epb41l2,
Dse, Snx3, Man1a, Gm16998, ENSMUSG00000055958, Septin10, Sowahc, Ddit4, Ppa1, Vps26a, Hnrnph3, Pbld2, Zfp365, Ank3, Rsph14, Specc1l, Gatd3a, Apc2, Pcsk4, Reep6, Atp8b3, Rexo1, Csnk1g2, Mob3a, Izumo4,
Gm10778, Glt8d2, Tcp11l2, Mterf2, Hsp90b1, Ttc41, ENSMUSG00000092686, Igf1, Tmcc3, Irak3, Ddit3, ENSMUSG00000092384, LOC139637967, Mars1, Aebp1, Nudcd3, A730071L15Rik, Slc1a4, Ugp2, Tmem17, Nprl3, Hnrnph1, Sec24a, Tcf7, Tnip1,
Zkscan17, 4933439C10Rik, Natd1, Akap10, Lrrc75a, Pmp22, Plscr3, 2810408A11Rik, Neurl4, Vmo1, Dhx33, Smtnl2, P2rx5, Sgsm2, Mir132, Mir212, Cpd, Fam222b, Rpl23a, ENSMUSG00000065676, Slc46a1, Rhbdl3, Lig3, Gm11423, Rffl,
Supt4a, Dynll2, ENSMUSG00000018378, Trim25, Cwc25, Nr1d1, Acly, Nkiras2, Arf2, Gprc5c, Hid1, Septin9, Gm11729, Tnrc6c, Birc5, Ogfod3, Hexd, Gm36495, Adam17, Gm49586, Strn3, Eapp, Mia2, ENSMUSG00000020992, Cdkl1,
Pcnx4, Ppm1a, Sgpp1, Pals1, Sipa1l1, Gm48242, Aldh6a1, Lin52, Eif2b2, Foxn3, Syne3, Trmt61a, Inf2, Crip2, Dync2i1, Ero1b, Gm11292, Gm29458, Rreb1, Rnf44, Rab24, Lman2, Gkap1, Hnrnpk, Rmi1,
Clptm1l, Ankra2, Slc30a5, Il6st, Zbtb35, Top2b, Nudt13, Vcl, Gm32307, Zcchc24, Dph3, Oxnad1, Wdhd1, Socs4, Gm49150, 4930538L07Rik, Ap5m1, Exoc5, Pip4p1, Mmp14, Prmt5, Dhrs4, Pck2, Adcy4, Mphosph8,
Btf3-ps18, Cab39l, Setdb2, Dleu2, Rnaseh2b, Rhobtb2, Sorbs3, Esd, Tpt1, Gm4285, ENSMUSG00000115092, Spry2, Osmr, Klf10, Zfpm2, Oxr1, ENSMUSG00000097232, Dscc1, Tmem65, ENSMUSG00000091412, St3gal1, Zfat, Top1mt, Eef1d, Tigd5,
Scrib, Plec, Ppp1r16a, Arhgap39, Zfp647, ENSMUSG00000116413, Tst, Mpst, Gga1, Pick1, Gm49486, Nptxr, Zc3h7b, Hdac10, Adcy6, ENSMUSG00000090500, Letmd1, ENSMUSG00000097827, Tns2, Zfp740, Cbx5, Hnrnpa1, Gm37322, Arvcf, Klhl24,
Vps8, 2510009E07Rik, Fetub, Lpp, Tnk2, Fyttd1, Osbpl11, Naa50, Atp6v1a, Ccdc80, Cblb, Dcbld2, ENSMUSG00000086827, Gbe1, Usp16, ENSMUSG00000055972, Mis18a, Zdhhc14, Ezr, Pde10a, Wdr27, 1600012H06Rik, Gm5165, Ppp2r1a, Gm49761,
Flywch1, Gm16275, Tbc1d24, Taf11, Gm49801, Gm49874, Mapk14, Gm49864, Cmtr1, Akap8l, Wiz, ENSMUSG00000084600, Col11a2, Brd2, Hspa1b, Hspa1l, Hspa1a, Ddr1, Ppp1r18, Enpp4, Cdc5l, B230354K17Rik, Slc35b2, Mad2l1bp, Frs3,
Gm21981, Rab5a, Sgo1, Plin4, Ticam1, Dus3l, Vapa, Tgif1, Cdc42ep3, Gm17315, Srbd1, Rhoq, Mcfd2, Rnf125, Epb41l4aos, Gm23639, Brd8, Kif20a, Egr1, Hspa9, Paip2, Gm50163, Ndfip1, Fgf1, Yipf5,
Dmxl1, Tnfaip8, Ccbe1, Gm15958, B430212C06Rik, Cidea, Acaa2, ENSMUSG00000088689, Gm23119, Rps6kb2, Pold4, 2010003K11Rik, Eif1ad, Banf1, Ltbp3, Spindoc, Mir6991, Rtn3, Atl3, Zbtb3, Eml3, Rom1, Fads1, Patl1, Fam111a,
Cemip2, Klf9, Smc5, D930032P07Rik, Sgms1, Sgms1os1, Mms19, Ubtd1, Got1, Hps6, Arl3, Sfxn2, Add3, Mxi1, Shoc2, Bbip1, Ablim1, Acbd7, Usp6nl, ENSMUSG00000118578, Vim, Arhgap21, Gm13375, ENSMUSG00000085766, Setx,
Zdhhc12, Phyhd1, Ptpa, St6galnac6, Cdk9, Mir2861, Mir3960, Stxbp1, ENSMUSG00000085397, Dab2ip, Zbtb6, Rabgap1, Zbtb26, Zeb2, Gpd2, ENSMUSG00000054181, Atp5mc3, Fkbp7, Zswim2, Celf1, Cd82, Alkbh3os1, Slc12a6, Gm36979, Ccdc9b,
Zfp106, Blvra, Ckap2l, Gm14023, Stk35, Ap5s1, Ninl, Fkbp1a, ENSMUSG00000087433, Fam110a, Sox12, Mcts2, Bcl2l1, 1700003F12Rik, Sdc4, Dbndd2, Acot8, Zswim3, Ncoa3, Gm11464, Gm14321, Slc2a4rg-ps, Tpd52l2, Zc2hc1a, Gyg1,
Pld1, Setd7, Foxo1, Siah2, 4930593A02Rik, ENSMUSG00000103513, Ift80, Smc4, ENSMUSG00000074513, Glt28d2, Gm37240, ENSMUSG00000106508, Gm37855, 1700113A16Rik, Ubqln4, Lamtor2, Zbtb7b, Dennd4b, S100a13, S100a1, S100a10, BC028528, Acp6, Atp1a1, Csf1,
Cyb561d1, Prpf38b, Rtca, Clca2, Lpar3, ENSMUSG00000085558, Gem, C9orf72, ENSMUSG00000084828, Tln1, Creb3, Polr1e, Erp44, Invs, Gm12511, Tmem245, Ptpn3, Prpf4, Cdc26, Alad, Ttc39b, Oma1, Lrrc42, Ift25, Cpt2,
Tut4, Artn, Mtf1, Yrdc, 1110065P20Rik, Ago1, Hpca, Iqcc, Phactr4, Sesn2, Gm12981, Ppp1r8, Tmem222, Pigv, Zfp46, Mul1, Capzb, Dhrs3, ENSMUSG00000084807, Phf13, A430005L14Rik, Pank4, Faap20, Mib2, Acap3,
Pusl1, Gatad1, ENSMUSG00000106269, Abcb8, Smarcd3, Zcchc4, Stim2, Klf3, Ugdh, Nsun7, Srd5a3, Rufy3, Naaa, Ccng2, Antxr2, Gm42759, Ptpn13, Slc10a6, Ccdc18, Tmed5, Pigg, Gm43081, Ficd, Srsf9, ENSMUSG00000081282,
Pxn, Plbd2, Ptpn11, Mapkapk5, Adam1a, Gm42878, Vps33a, Zcchc8, Hcar1, Ccdc92, Zfp664, Bri3bp, Limk1, Tbl2, Bcl7b, Cldn15, Plod3, Znhit1, Tfr2, Mcm7, Lnx2, Polr1d, ENSMUSG00000097321, Pdk4, Cped1,
Ahcyl2, Copg2, ENSMUSG00000085321, Bpgm, Fmc1, Mrps33, Cycs, 5430402O13Rik, Cbx3, Tcf7l1, Pcgf1, A430078I02Rik, Abtb1, Gm15612, Txnrd3, Klf15, Bhlhe40, 0610040F04Rik, Mtmr14, Tada3, Arpc4, Zfp637, Gm44260, Zfp384, Mir3098,
Tead4, Gpr19, 2810454H06Rik, Wbp11, BC049715, Itpr2, Sinhcaf, Myadm, Ppp1r12c, Zfp784, Zscan22, Mzf1, Arhgap35, Fbxo46, Zfp93, ENSMUSG00000084974, Numbl, Akt2, Psmc4, Dyrk1b, Etfb, Etfbl, Ctu1, ENSMUSG00000108783, Mybpc2,
ENSMUSG00000074141, Rpl13a, Gm45713, Flt3l, Ftl1, ENSMUSG00000110350, Dbp, ENSMUSG00000108950, Pex11a, Wdr93, Sema4b, Tlnrd1, Mesd, Gm49493, Ucp2, Atg16l2, Arap1, ENSMUSG00000110195, Psma1, Pik3c2a, ENSMUSG00000108461, Ppp4c, Zfp629, Fus, Ate1,
Nsmce4a, Oat, Pwwp2b, Paox, Ins2, Tssc4, Plpbp, ENSMUSG00000091154, Eif4ebp1, Pofut3, Ppp2cb, Dusp4, Snx25, Gm15634, Acsl1, Clcn3, ENSMUSG00000045746, Palld, Csgalnact1, Lpl, Pik3r2, ENSMUSG00000100691, Smarca5, Mir8111, ENSMUSG00000003812,
Rnaseh2a, Aktip, Ccdc102a, Nutf2, ENSMUSG00000110586, Smpd3, Zfp821, Adat1, Cmc2, Cenpn, Cmip, Meak7, Banp, Gm27011, Tcf25, Yap1, Gm45494, Atg4d, Cdon, Hspa8, Pts, Gm47077, Cib2, Snupn, Prmt2ip,
Nptn, 2300009A05Rik, Gm16759, Smad6, Myo1e, Pcolce2, Gm16127, Atr, 1700065D16Rik, Nmnat3, Stag1, Amotl2, Topbp1, Dnajc13, Twf2, Traip, Lamb2, Pfkfb4, Gm38004, Shisa5, Nradd, Cmc1, Gm17399, Nktr, Prickle3,
Pqbp1, Timm17b, Upf3b, F8, Fundc2, Pola1, Tceanc, Cspp1, Ncoa2, Gm38342, Paqr8, 6720483E21Rik, Tsga10, Gm26805, Gm16894, Slc67a2, Nck2, Kctd18, Tmem237, ENSMUSG00000097573, ENSMUSG00000082160, Pard3b, Acadl, Mreg, Cyp27a1,
Zfand2b, Speg, Agfg1, ENSMUSG00000093782, Efhd1, Gm36970, ENSMUSG00000100781, Ing5, Pam, Gm26080, Rnu4atac, ENSMUSG00000107722, ENSMUSG00000101386, Gm37510, Pfkfb2, Gm29427, Tmcc2, 1700025G04Rik, Gm9530, Zbtb37, Gas5, Tnfsf18, Rcsd1, Ccdc190, Ppox,
Drc8, Cr1l, Mtrf1l, Adgb, Aig1, Ifngr1, Arhgap18, Cdk19, ENSMUSG00000038491, Afg1l, Smpdl3a, Sh3rf3, Chst3, Vsir, Cdh23, Nrbf2, Rab36, Snrpd3, Gucd1, Ftcd, Gm48495, Sbno2, Atp5f1d, Midn, Klf16,
Timm13, 4930463O16Rik, Tmpo, Ube2n, Ccdc59, Mettl25, Gns, Tbk1, Srgap1, Mbd6, ENSMUSG00000092593, ENSMUSG00000098057, ENSMUSG00000088393, Gm29585, Limk2, Smtn, Gm11032, Tns3, Fignl1, Gm12043, Gm12052, ENSMUSG00000077621, Ahsa2, 1700030C12Rik, Gm47279,
Pank3, Trappc2b, Xtbd1, Vdac1, Slc22a4, Galnt10, Rai1, Mapk7, Specc1, Zfp287, Trim16, Zkscan6, Arhgef15, Rangrf, Aurkb, Borcs6, Mpdu1, Mir1934, Slc2a4, Arrb2, Camta2, C1qbp, ENSMUSG00000105756, Mnt, 1700016P03Rik,
Mir3971, Myo1c, Crk, Ywhae, Mir193a, Myo19, Pigw, Med13, Cltc, Ypel2, Rnf43, Spag9, Tob1, Lrrc59, Ttll6, Socs7, Mllt6, Fbxo47, Gm11630, Ormdl3, Hcrt, Aoc3, Gm28156, Rundc1, Gm27029,
Ptges3l, Nbr1, Gpatch8, Mir6931, Mettl2, Strada, Smarcd2, 1810010H24Rik, Axin2, Amz2, ENSMUSG00000087259, Rab37, Tmem94, Cyth1, Cbx2, Mafg, Rab40b, Rab10, 2900045O20Rik, Rock2, Gm47948, Atxn7l1, Twist1, Pnpla8, Prkd1,
Arhgap5, Pole2, Gm47545, 5830428M24Rik, Sos2, Syne2, 9430078K24Rik, Acot1, Gtf2a1, Eml5, Bdkrb2, ENSMUSG00000096107, Tasor2, ENSMUSG00000053499, Gng4, AW209491, Cdk13, Carmil1, Cmah, ENSMUSG00000084788, Dusp22, ENSMUSG00000100022, Hivep1, Rnf182, Gmpr,
ENSMUSG00000097375, Gm37238, Cks2, Nfil3, Tspan17, Prelid1, Ptch1, Tmem167, Xrcc4, Lhfpl2, Fcho2, Zswim6, Smim15, Pde4d, Gpbp1, Lrtm1, Prkcd, Eaf1, Mettl6, Mmrn2, Ldb3, Wapl, ENSMUSG00000115007, Samd4, Arhgef40,
Zfp219, Gm49086, Khnyn, Nup58, Sacs, ENSMUSG00000102151, Nefm, R3hcc1, ENSMUSG00000114316, Pdlim2, Gm49417, Dmtn, Akap11, Dnajc3, Stk24, Selenop, Ttc33, ENSMUSG00000087532, Fbxl7, Ankrd33b, Gm49300, Deptor, Rnf139, Gm49356, Cyrib,
Asap1, Zfp707, ENSMUSG00000116120, Cpsf1, C1qtnf6, Triobp, Kcnj4, Sun2, Gm16576, Mrtfa, 4930483J18Rik, Gm49476, Cyp2d22, Poldip3, Rnu12, Arfgap3, Sco2, ENSMUSG00000116190, Pus7l, Irak4, Pfkm, Smarcd1, Gm25897, Larp4, ENSMUSG00000100084,
Cela1, Map3k12, Gm4544, Hoxc4, Gm10830, ENSMUSG00000101356, Gm49482, Carhsp1, ENSMUSG00000085732, Mzt2, Mapk1, ENSMUSG00000116777, Gm16863, Acap2, Gm536, Tnk2os, 1600019K03Rik, Gm29686, Nfkbiz, Zbtb11, ENSMUSG00000102101, Nsun3, Gm11146, Ifnar1, Ifngr2,
Rcan1, Lca5l, Dynlt1f, Pkmyt1, Jpt2, Clcn7, Arhgdig, Crebrf, Mir7214, Brpf3, ENSMUSG00000117575, H2-DMa, 2310061I04Rik, Gm16279, Gm20391, Ppp1r11, Or1o4, Slc29a1, Mrpl14, Tmem63b, F630040K05Rik, Ubr2, Dpp9, Fer, Ehd3,
Prkd3, Cyp1b1, Gm49984, Mta3, Arhgap12, Gm7523, Abhd3, 4930563E18Rik, Osbpl1a, Gm49970, Nrep, Gm10549, Apc, Gm10548, Ctnna1, Cystm1, Hbegf, Dpysl3, Gramd2b, Adrb2, Gm9949, Malt1, Tubb6, Dym, Slc66a2,
ENSMUSG00000117842, Acy3, Gm16312, Carns1, Pcx, Mrpl11, Map4k2, Mark2, Zfta, Lgals12, Ubxn1, Prune2, 2410080I02Rik, Pank1, Plce1, Pdlim1, Ankrd2, R3hcc1l, Slc25a28, BC037704, Entpd7, Cutc, Cox15, Btrc, ENSMUSG00000114673,
Nfkb2, 4833438C02Rik, Afap1l2, Fam171a1, Nmt2, Gm13293, Gm37975, Cacnb2, ENSMUSG00000075525, Otud1, Tor4a, Tubb4b, Sapcd2, Phpt1, Vav2, Tbc1d13, Gm32316, Fnbp1, Ak1, Gapvd1, Hspa5, Cntrl, Nr6a1, Orc4, Mbd5,
Epc2, Arl6ip6, Prpf40a, Acvr1c, Tanc1, Ttc21b, Stk39, Slc25a12, Itga6, Sp3, Hoxd9, Trim44, Hipk3, ENSMUSG00000099470, Ctdspl2, Mageb3, Fbn1, ENSMUSG00000053615, Acoxl, Morrbid, Mertk, Ebf4, Gzf1, 1700030C14Rik, Zfp341,
ENSMUSG00000097602, Raly, Gss, ENSMUSG00000085010, Ralgapb, Dhx35, Pkig, Sys1, Zfp335, Zfp335os, Zfp663, Ripor3, Gm14236, Pmepa1, Pmepa1os, Ppdpf, Fndc3b, ENSMUSG00000106000, D3Ertd751e, Sclt1, Smad9, Rfxap, Gm34240, Miso1, Mir8120,
ENSMUSG00000103620, Map9, ENSMUSG00000088597, Pmf1, ENSMUSG00000086389, Ube2q1, 4632404H12Rik, Il6ra, Gm42809, Ints3, S100a3, Gm42674, ENSMUSG00000087610, Gdap2, Wdr3, Tent5c, ENSMUSG00000053957, St7l, Capza1, Gnai3, Cfap276, Slc25a24, Gm19391, Vav3, Dph5,
A930005H10Rik, Cnn3, Usp53, Ank2, Aimp1, Tbck, Ube2d3, 4930539J05Rik, Tspan5, Pkn2, 9530052C20Rik, Gm43646, Sh3glb1, Dnajb4, Fubp1, Sdcbp, ENSMUSG00000086233, Dpy19l4, Cfap206, Zfp292, Dnaja1, Mir207, Ubap1, Vcp, Rusc2,
Tpm2, Zcchc7, Shb, Tgfbr1, Txn1, ENSMUSG00000086139, Atp6v1g1, Trim32, Mpdz, Nfib, Cer1, Ccdc171, Rraga, Dennd4c, Mllt3, Gm12631, Gm12610, Tusc1, Yipf1, Ttc39a, Ttc39aos1, Kdm4a, Elovl1, Gja4, Phc2,
Trim62, Rbbp4, Zbtb8os, Tinagl1, Stx12, Gm13033, Arid1a, Pafah2, Luzp1, Hp1bp3, Mfap2, Fbxo42, Fblim1, Casp9, Mthfr, Clcn6, Ubiad1, Kif1b, Gm9768, Mxra8os, Prkag2, 2900005J15Rik, 1700096K18Rik, ENSMUSG00000101678, Gtf3c2,
Ppm1g, AI839979, Ppp1cb, Tbc1d14, Gm42552, Rbpj, ENSMUSG00000097640, ENSMUSG00000106205, Limch1, Atp10d, Nfxl1, Uba6, Parm1, Rchy1, Thap6, Shroom3, Sparcl1, ENSMUSG00000097877, Lrrc8c, Gm22557, Atp5me, ENSMUSG00000118523, Fbrsl1, E130006D01Rik, Dynll1,
ENSMUSG00000086368, ENSMUSG00000086847, Tmem116, Erp29, Gm43413, Cfap251, Diablo, Kmt5a, Tmed2, Stx2, Phkg1, Pom121, Hip1, Gm43091, Ywhag, Prkrip1, Fis1, Ap4m1, Fam20c, Radil, Gm42501, Arpc1b, Gm42791, 5930430L01Rik, Coxfa4,
Mdfic, Tspan12, Fam3c, Gpr37, Lncpint, Lrguk, Slc35b4, Nup205, Zc3hav1, Fam131b, Zfp467, Spmip4, Hnrnpa2b1, ENSMUSG00000108145, Mturn, Gm28402, Fkbp9, Krcc1, Mir8112, Hk2, Aup1, Htra2, Tet3, ENSMUSG00000101655, Mxd1,
Nfu1, Prickle2, Foxp1, Gm20696, Eif4e3, ENSMUSG00000107558, Lmcd1, Gm43912, Il17ra, ENSMUSG00000055818, Chd4, Mir7045, Ltbr, Tulp3, Gm26770, Mgst1, Etnk1, Bhlhe41, Fgfr1op2, Ints13, Amn1, Resf1, Leng8, D030047H15Rik, Kmt5c,
Gm24537, Zfp667, Gm44589, Ptgir, Gm16174, Gsk3a, Lipe, Sertad1, Prx, ENSMUSG00000087371, Zfp607a, Capn12, Catsperg1, Upk1a, Atf5, Nup62, Grwd1, ENSMUSG00000110020, Klf13, 1810008I18Rik, Synm, Gm45102, Pgpep1l, Arrdc4, Zfp592,
Gm44899, Tmc3, Fah, Ctsc, Pcf11, Tsku, Fam168a, ENSMUSG00000109171, Inppl1, Rhog, Trim66, Sbf2, Parva, B230311B06Rik, Ccp110, Katnip, Gtf3c1, Spns1, Fimp1, Bcl7c, Mir762, Orai3, Tacc2, Ctbp2, Fgfr2,
Dock1, Ebf3, Ifitm2, Gm45717, Phrf1, Cd151, Gm10575, LTO1, Insr, Slc25a15, 1810012K16Rik, Plpp5, Zfp703, Rnf122, Gm45469, Sh3rf1, Naf1, Armc6, Sugp2, Babam1, Rab8a, Gm16091, Sin3b, Arhgap10, ENSMUSG00000097882,
Gab1, ENSMUSG00000109587, Elmod2, Gipc1, Il27ra, Nod2, Gm45640, Cfap20, Ciao2b, Slc12a4, Dpep2, Nfatc3, Nfat5, Ddx19b, Zdhhc7, A130014A01Rik, Gse1, Clmb, Aprt, Taf5l, Sipa1l2, Gm26759, ENSMUSG00000110498, Gm31718, Alkbh8,
Msantd4, Arhgap42, Amotl1, Raver1, ENSMUSG00000086016, ENSMUSG00000111497, ENSMUSG00000097439, Carm1, Gm47775, Hyls1, Pate2, Arhgef12, Hinfp, Gm47204, Bcl9l, Sik3, Dixdc1, Fdxacb1, Cfap68, Rdx, Zc3h12c, Csk, Cyp1a1, Lctl, Parp16,
Rbpms2, Aph1c, Gm17098, Sltm, Fbxo9, Cdc50a, 4930429F24Rik, Irak1bp1, Tpbg, Plscr1, Slc25a36, Col6a5, Pcbp4, Gm28959, 6430571L13Rik, Tusc2, Gm20661, Camp, Myl3, Rbms3, Azi2, Vill, Oxsr1, Acaa1a, Eif1b,
D830035M03Rik, Gm47121, Limd1, Ddx3x, Rpl39, Haus7, Phka1, Hnrnph2, Huwe1, Bclaf3, Pir, Gm28095, Hs6st1, Cnnm3, Il1r1, Tmem182, Tgfbrap1, Slc39a10, Gm31812, Satb2, Cflar, Stradb, Trak2, Ino80d, Ino80dos,
Fzd5, ENSMUSG00000094655, ENSMUSG00000093956, Tns1, Gm29358, Epha4, Gm28386, Wdfy1, Irs1, A630001G21Rik, Cops7b, Dis3l2, Eif4e2, Neu2, Ugt1a8, Ugt1a6a, Ift54, Bok, Thap4, Atg4b, Tsn, Sctr, Ubxn4, Klhdc8a, Ppp1r15b,
Gm26616, Rnpep, Lmod1, Ipo9, Cdc73, Ivns1abp, ENSMUSG00000100954, Smg7, Glul, Acbd6, 4930523C07Rik, ENSMUSG00000104111, Rabgap1l, Gm26224, Gm22489, Gm29500, Tmco1, Rxrg, Vangl2, Pex19, Tagln2, Cox20, ENSMUSG00000086350, Ahctf1, ENSMUSG00000073486,
ENSMUSG00000102234, Aida, Brox, Kctd3, Smyd2, Sertad4, ENSMUSG00000099208, Zbtb2, Ginm1, B430219N15Rik, Zc3h12d, Ust, Reps1, Hey2, Fyn, Mettl24, ENSMUSG00000111368, Qrsl1, Rtn4ip1, Dcbld1, Mcm9, Ccdc138, Gm16143, Gm18636, Mif,
Col18a1, Pofut2, Gm10941, Plpp2, Fstl3, Tmem259, Gpx4, Efna2, Pwwp3a, Dazap1, Gm15122, Sgta, Eef2, Zfr2, Tektip1, Timp3, Dram1, Scyl2, 1500026H17Rik, Slc25a3, Socs2, ENSMUSG00000112289, Gm48884, Gm34921, Gm36283,
Csrp2, Bbs10, Phlda1, Frs2, Msrb3, ENSMUSG00000086522, Ctdsp2, Mettl1, Eef1akmt3, Dtx3, F420014N23Rik, Zbtb39, Naca, Baz2a, Timeless, Esyt1, Suox, Pym1, Ewsr1, Rhbdd3, Ccm2, B3gnt2, ENSMUSG00000092626, Rel, Mtif2,
Rtn4, Eml6, Trim7, Zfp62, Mgat4b, Canx, Zfp354b, Acsl6, Ccdc69, Slc36a1, Gemin5, Gm12265, Ndel1, Rpl26, Kctd11, Mir6924, Bacc1, Pld2, ENSMUSG00000072768, Pimreg, Med31, 4930563E22Rik, Pafah1b1, Tsr1, Wdr81,
Mir22hg, Taok1, Pipox, Tmem98, Taf15, ENSMUSG00000085235, Aatf, Bcas3os1, ENSMUSG00000108634, Gm11494, Nme2, B230206L02Rik, Rsad1, Abi3, Gngt2, Atp5mc1, Sp2, Pcgf2, Pip4k2b, Mir8102, Msl1, Igfbp4, Dnajc7, Rab5c, Stat3,
Plekhh3, Ramp2, Psme3, Etv4, 4930417O22Rik, Mpp3, Mpp2, Ubtf, Gosr2, C130046K22Rik, Mrc2, Ddx42, Ccdc47, Tex2, Ddx5, Psmd12, Grb2, H3f3b, Fbf1, St6galnac2, ENSMUSG00000093083, Sec14l1, Faap100, Mrpl12, ENSMUSG00000086929,
Sirt7, Mir6936, Wdr45b, Ncoa1, Pfn4, Fam228b, Mfsd2b, Gm47391, Gm4804, Gm48558, Gm48291, Atp6v1c2, Cpsf3, ENSMUSG00000062352, Rrm2, Hbp1, ENSMUSG00000092931, Dnajb9, Mir5627, 1700104L18Rik, Nfkbia, Clec14a, Trappc6b, Mis18bp1, Nin,
Gm39473, ENSMUSG00000097729, Pcnx1, Vash1, Tmed8, Samd15, Galc, Gm47439, Gm47166, Btbd7, Otub2, Serpina3h, Atg2b, Gskip, Yy1, Gm34220, Slc25a29, Hsp90aa1, Zfyve21, Xrcc3, Net1, Larp4b, Gm48783, Trim27, Zkscan4,
Or2b6, Serpinb1-ps1, Cdyl, Gm47730, Gcnt2, Dtnbp1, ENSMUSG00000089211, Ippk, Ogn, Shc3, Gm37872, Ror2, Nsd1, Hnrnpa0, 1700066J03Rik, Tut7, ENSMUSG00000114354, ENSMUSG00000076246, Zfp935, Fancc, Gm48302, Rfesd, Arb2a, Gm37054, Ssbp2,
Acot12, 4833422C13Rik, Tbca, Wdr41, F2r, Polk, Cert1, Rad17, ENSMUSG00000052293, ENSMUSG00000078941, Mast4, AI197445, Plk2, Gm15286, Slc38a9, Mcidas, Mir449c, Cdc20b, Arl15, Gm47479, Itga1, Gm49395, Tmem267, 3110070M22Rik, Ppp3cb,
1810062O18Rik, Chchd1, ENSMUSG00000097577, Gm47921, Arf4, ENSMUSG00000090861, Actr8, Ncoa4, Anxa8, Gm49129, Fermt2, Gm49124, ENSMUSG00000115100, Slc7a7, Gm23596, Polr3d, Mir320, Nudt18, Vwa8, Klf12, Tbc1d4, Adamts12, Golph3, 1810049J17Rik, Ank,
Cpq, Rida, Pop1, Pabpc1, Gm49313, Azin1, Gm49077, 2310043O21Rik, Gm49097, Zhx1, Gm29394, Ptp4a3, Dgat1, Gpt, Ift27, Gm49694, Tab1, Sack1f, Xpnpep3, St13, Ndufa6, Tspo, ENSMUSG00000116041, Gm49513, Tafa5,
Chkb, ENSMUSG00000079242, Gm44502, Prickle1, ENSMUSG00000116237, Gm49173, Hdac7, Rnd1, Tmbim6, Pou6f1, Gm49492, Fignl2, Spryd3, Hoxc13, Pde1b, Zfp174, Septin12, Glyr1, Ubn1, ENSMUSG00000087168, Mpv17l, Pdxdc1, Pkp2, Sdf2l1, Dgcr6,
Ranbp1, Trmt2a, Polr2h, Adipoq, A230028O05Rik, ENSMUSG00000116581, ENSMUSG00000116793, Dynlt2b, Rubcn, Itgb5, Slc49a4, Hspbap1, Mir6540, Spice1, Atg3, Slc35a5, Abhd10, Impg2, Tbc1d23, Gm21816, Gabpa, Atp5pf, Urb1, Il10rb, C2cd2,
B230307C23Rik, ENSMUSG00000097874, Gm41517, Synj2, Dynlt1c, Gm24867, BC002059, Zfp229, Hcfc1r1, Thoc6, Srrm2, Eci1, Mrps34, Eme2, Ift140, Cramp1, Uqcc2, Hmga1, Gm49774, Ilrun, ENSMUSG00000085846, Gm49861, Gm23887, Cdkn1a, ENSMUSG00000117050,
BC004004, Zfand3, Vars1, Csnk2b, Gpank1, Or1o3, Runx2, ENSMUSG00000073394, Hsp90ab1, Gtpbp2, Tfeb, Plcl2, Gtf2f1, ENSMUSG00000109739, Trip10, A930002H24Rik, Man2a1, Dreh, Ppp4r1, Gm25406, Memo1, Spast, Strn, Gm37555, Gm49985,
Atl2, Six2, 4833418N02Rik, Rock1, Mib1, Rnf138, Gypc, Etf1, ENSMUSG00000100320, Gm41693, Pcdhgc4, Dele1, 1700086O06Rik, Arhgap26, Nr3c1, Snx2, Cep120, Csnk1g3, ENSMUSG00000118153, Synpo, Nedd4l, Sec11c, Rnmt, Mims1, ENSMUSG00000118294,
Ier3ip1, ENSMUSG00000117732, Gm10524, Zfp236, Ptgr3, LOC132660285, Klc2, ENSMUSG00000117710, Pacs1, Ap5b1, Sipa1, Arl2, Ppp2r5b, Vegfb, Rab3il1, Fads3, Dagla, Ccdc86, Ostf1, Nmrk1, D030056L22Rik, Tjp2, Slc1a1, Spata6l, ENSMUSG00000100075,
Rcl1, Il33, Stambpl1, Cpeb3, Marchf5, Entpd1, Dnmbp, Chuk, Hif1an, Sfxn3, Fbxw4, Neurl1a, Sh3pxd2a, Gm50270, Pdzd8, Eif3a, Pfkfb3, Pter, Hacd1, Gm13377, Apbb1ip, Gpsm1, Sec16a, 0610009E02Rik, Notch1,
Agpat2, ENSMUSG00000098794, Sh2d3c, ENSMUSG00000085463, Phf19, Dennd1a, Gm13470, Cybrd1, Itgav, Kbtbd4, Ndufs3, Dgkz, ENSMUSG00000085976, Mir7001, Prr5l, Cd59a, Bdnf, Gm28183, Ankrd63, Chst14, Dnajc17, Zfyve19, Itpka, Tgm5, Map1a,
Golm2, Gm14019, Sema6d, Itpripl1, Ciao1, Tmem127, Adissp, ENSMUSG00000087405, Spef1, Cdc25b, Mavs, Cds2, Slc24a3, Angpt4, Tbc1d20, Id1, Map1lc3a, Ncoa6, Spag4, Dlgap4, 4930405A21Rik, Myl9, 1700060C20Rik, Mybl2, ENSMUSG00000087129,
Snx21, Kcnb1, 1110018N20Rik, Cebpb, ENSMUSG00000087648, Atp9a, Ppp1r3d, Fam217b, Ogfr, Slc17a9, Zbtb46, Mrps28, Dnajc5b, Tbl1xr1, Mecom, Mynn, Prkci, Skil, Zfp639, Fxr1, Gm43077, Anxa5, 1810062G17Rik, Nhlrc3, Proser1,
Gm43548, Tiparp, 4931440P22Rik, Schip1, Fnip2, 4930589L23Rik, Tmem79, Smg5, Gm15417, Gm16048, Rorc, Mindy1, Pde4dip, Phgdh, Gm43066, Ddx20, Strip1, ENSMUSG00000078604, Sars1, ENSMUSG00000088185, Gm43435, Elovl6, Gm35986, Ppp3ca, Ccn1,
Syde2, Tmem64, Decr1, Rmdn1, Ankrd6, Pnrc1, Smim8, B4galt1, Gm12406, Melk, Grhpr, Nr4a3, Pakap, Ecpas, Ptbp3, ENSMUSG00000046145, Mysm1, ENSMUSG00000086251, Junos, Pgm1, Mier1, Usp24, Cdcp2, Echdc2, Kti12,
Akr1a1, 1700012C08Rik, P3h1, Foxj3, Hivep3, Bmp8a, Mrps15, Lsm10, Pum1, Ptpru, Trnau1ap, Atp5if1, Gm12999, Fgr, Ahdc1, Wasf2, ENSMUSG00000086850, Stmn1, ENSMUSG00000092812, Paqr7, ENSMUSG00000078519, Camk2n1, Pla2g2e, Gm13021, Arhgef10l,
Szrd1, Arhgef19, Tmem82, Efhd2, ENSMUSG00000110067, Tnfrsf1b, ENSMUSG00000078494, Mtor, Gm13070, Slc2a5, ENSMUSG00000087094, Errfi1, 1700045H11Rik, Park7, Tnfrsf9, Plekhg5, Acot7, Kcnab2, Nphp4, Perm1, Pex1, Rbm48, Cldn12, Steap4, ENSMUSG00000105068,
Rint1, Hycc1, Kcnk3, Slc35f6, Mir5625, Eif2b4, Snx17, Gm10463, Slbp, ENSMUSG00000106834, Tmem129, Tacc3, Gm22847, Msx1, N4bp2, ENSMUSG00000106978, Gm43323, Commd8, 1700019F05Rik, Kdr, Gm43658, Cox18, Cxcl1, Art3, Bmp2k,
Gm9484, Cops4, ENSMUSG00000087786, Arhgap24, Gm43302, Gbp6, Chek2, Hscb, 2900026A02Rik, Mlec, Prkab1, Wsb2, Tbx3, Rbm19, Anapc5, Rhof, ENSMUSG00000087336, Hip1r, Pitpnm2, Cdk2ap1, Ncor2, Scarb1, Rabgef1, Castor2, Gm15627,
Gtf2ird1, Gm42882, Orai2, Srrt, Gnb2, Ppp1r35, Pdgfa, 6330403L08Rik, Dnaaf5, ENSMUSG00000086873, Sun1, Zfand2a, Mafk, Eif3b, Foxk1, Gm43378, Eif2ak1, Usp12, ENSMUSG00000104845, Katnal1, N4bp2l1, Pds5b, Stard13, Ppp1r9a, Pon2,
Slc25a13, Ndufa5, Asb15, Impdh1, Calu, Irf5, Strip2, Rncr4, 2210408F21Rik, Akr1b10, Creb3l2, Ndufb2, Gm16272, Ephb6, Ezh2, Zfp398, Igf2bp3, Ccdc126, ENSMUSG00000099068, Hoxa6, Hoxa3, Gm28308, ENSMUSG00000081872, Vopp1, Kdm3a,
Reep1, Vamp5, Sh2d6, Dnah6, Gcfc2, Zfp638, Pcbp1, 1600020E01Rik, Rab43, Cnbp, ENSMUSG00000107798, Hmces, Gm26636, Gm45218, Gm15737, Adamts9, ENSMUSG00000045095, Eogt, Gm44065, Brpf1, Cidec, Depp1, Rassf4, Csgalnact2, Erc1,
Wnk1, Cecr2, M6pr, Ptms, Pianp, Stk38l, Ppfibp1, Leng9, Zfp628, Ssc5d, Zfp446, Napa, Zc3h4, Calm3, Hif3a, Gm45167, Cic, B3gnt8, Axl, Egln2, Sertad3, Map3k10, Zfp974, Plekhg2, Zfp36,
Gm44710, Paf1, Med29, Dpf1, Sipa1l3, Cox7a1, Gm35611, Ccne1, Josd2, Nr1h2, Akt1s1, Tbc1d17, Zdhhc13, Selenos, Gm45081, Gm5335, Zfp710, Man2a2, Cemip, ENSMUSG00000109341, Fzd4, ENSMUSG00000109149, Xrra1, Spcs2, Relt,
Arhgef17, Art5, Zfp143, Wee1, Btbd10, Sox6, Xylt1, Tmem219, Cd2bp2, Zfp688, Prr14, Setd1a, Armc5, Zfp696, Rusf1, Acadsb, Ikzf5, Ifitm1, Ptdss2, Gm45416, Lsp1, Stxbp2, Arhgef7, Cln8, Vps36,
Ap3m2, ENSMUSG00000054822, Gpat4, ENSMUSG00000103925, Adam9, Tm2d2, Ash2l, Rab11fip1, Gsr, Ppp1r3b, Tusc3, Frg1, Wwc2, Psd3, ENSMUSG00000087266, ENSMUSG00000110594, Ndufa13, Jund, ENSMUSG00000080058, Dda1, Calr3, 1700030K09Rik, Ednra, 1700092C02Rik, Il15,
Ptger1, Asf1b, Gm10644, Prkaca, Podnl1, Mylk3, Psme3ip1, Rspry1, Adgrg1, Pdp2, Tppp3, Zdhhc1, Tmed6, Mlycd, Cibar2, Zcchc14, Gm27030, Fsaf1, Gnpat, Gucy1a2, Pde4a, Ccdc159, Tmem205, Rgl3, Aplp2,
Gm37192, Gm38217, Tirap, Slc37a2, Gm48081, Pou2f3, Gm47205, Phldb1, Mpzl2, Pih1d2, Nkapd1, Tspan3, Man2c1, Man2c1os, Adpgk, Bbs4, Arih1, Gm5122, Gm34424, Map2k1, Dapk2, Tpm1, Rnf111, Mindy2, Gm10642,
Rfx7, 4930509E16Rik, Hmgn3, Gm29054, Snx14, Plscr2, Plod2, Cep70, Gm38327, Ppp2r3a, ENSMUSG00000099491, Wdr82, Rassf1, Dag1, Slc26a6, Ptpn23, Gm17396, Itga9, Cx3cr1, Trak1, Lyzl4, Vipr1, Ano10, Gm47159, Med14,
Gm14634, Maoa, C1galt1c1, Xiap, Hprt1, Fhl1, Cd99l2, Gdi1, ENSMUSG00000082244, Tbl1x, Zmym3, Pbdc1, Gla, Rnf128, Map7d2, Ctps2, Msl3, Mybl1, Mir30a, Smap1, Lmbrd1, ENSMUSG00000099576, Hecw2, Maip1, Tyw5,
Aox1, Casp8, Abi2, ENSMUSG00000086009, Klf7, Idh1, Map2, ENSMUSG00000094050, Prkag3, Dnpep, Scarna6, Hjurp, Asb1, Hdac4, Tfcp2l1, Ralb, Cfap221, Gm29345, Slc35f5, Map3k19, Dyrk3, Fam72a, F730311O21Rik, Ptprv, Shisa4,
Tnnt2, Uchl5, Ro60, Gm29170, Swt1, Trmt1l, Lamc1, Rgs16, Stx6, Tor3a, Pigc, Gm38304, Mettl18, Firrm, Mpc2, Dcaf6, Mpzl1, Tada1, Aldh9a1, Ndufs2, Adamts4, Atp1a2, Ifi207, Spta1, Cdc42bpa,
Psen2, Gm31728, Lin9, C130074G19Rik, Eprs1, ENSMUSG00000097261, Esrrg, 1700034H15Rik, Plekhg1, Akap12, Rmnd1, Dcph1, Katna1, Fbxo30, ENSMUSG00000097007, Cited2, Heca, Nhsl1, E030030I06Rik, Ccn2, Enpp3, Akap7, ENSMUSG00000110986, Trmt11, ENSMUSG00000046463,
Gm16364, Slc60a2a, Slc16a10, Sesn1, Prep, Asf1a, Msl3l2, Tbc1d32, Slc29a3, ENSMUSG00000112592, Gm48074, ENSMUSG00000112058, Aifm2, Rufy2, Ctnna3, 1110002J07Rik, Gm26576, Egr2, Rhobtb1, A930033H14Rik, Gm26402, Gstt3, Gm20441, Gstt2, Slx9,
Sumo3, Pfkl, ENSMUSG00000112662, Polrmt, Gamt, Dapk3, ENSMUSG00000053603, Gipc3, Mfsd12, Dohh, Nopchap1, ENSMUSG00000089451, Ric8b, Gm15990, Mybpc1, Nedd1, Elk3, 5730420D15Rik, Gm48507, Kitl, Acss3, E2f7, Krr1, Cand1, Os9,
R3hdm2, Lrp1, Coq10a, Rnf41, Ikzf4, Gm26876, Morc2a, Tug1, Sec14l4, Ccdc117, Gm24000, Ppp3r1, Cep68, Sertad2, Aftph, Ccdc88a, Stk10, Ebf1, Gm37695, Adam19, Rnf130, Sar1b, Uqcrq, Slc22a21, Gm12249,
Larp1, Mir6406, Kdm6b, Nlgn2, Ctdnep1, Elp5, ENSMUSG00000105100, Dlg4, Alox15, Gm12319, Gm12320, Spns2, Ncbp3, Tax1bp3, Trpv1, Srr, Smg6, Dph1, Glod4, Mrm3, Nxn, Abhd15, Myo18a, Tlcd1, Unc119,
Vtn, Adap2os, Slfn5, Ccl9, Lhx1, Mir5110, C030037D09Rik, Akap1, Coil, ENSMUSG00000085798, Tom1l1, Utp18, Mbtd1, Acsf2, Mrpl27, Eme1, Samd14, Phospho1, ENSMUSG00000085578, 4833417C18Rik, Arhgap23, Smarce1, Krt13, Stat5b, Stat5a,
Tubg2, Vat1, ENSMUSG00000065944, Slc25a39, Mapt, Gm11659, LOC115487808, Polg2, Cep95, Smurf2, ENSMUSG00000099125, Nol11, Abca6, Kcnj2, 4932435O22Rik, Nup85, Llgl2, Recql5, Sap30bp, Gm16045, Afmid, Tk1, C1qtnf1, Tepsin, Ndufaf8,
Gcgr, Arhgdia, Myadml2, Myadml2os, Cenpx, Lrrc45, Ccdc57, Qtgal, Rab10os, Dnmt3a, ENSMUSG00000111889, Ttc32, Lpin1, Gm49326, Cys1, ENSMUSG00000113669, Gm29968, Gm47799, Cbll1, Gm29541, Gm18726, Ahr, Gm48236, Bzw2, Ankmy2,
Arl4a, Arl4aos, G2e3, Pnn, Gm31447, Pygl, F730035M05Rik, Tmx1, Six4, Gm8075, Esr2, Mthfd1, Gm47525, Zbtb1, Zbtb25, Max, Gphn, Vti1b, Gm30025, ENSMUSG00000044062, Plekhd1, Susd6, Gm47941, Psen1, Ptgr2,
Entpd5, Bbof1, Ltbp2, Dlst, Nek9, Jdp2, Gm47863, Ift43, Ttc8, Gm47196, Gm19951, Calm1, Cpsf2, Ndufb1, Evl, Tecpr2, Cinp, Rcor1, Traf3, Eif5, A530016L24Rik, Akt1, Pacs2, Crip1, ENSMUSG00000113259,
Gm30239, Gli3, H4c9, H2ac11, ENSMUSG00000105433, Vmn1r210, ENSMUSG00000104750, Exoc2, ENSMUSG00000056257, Foxf2, 1700018A04Rik, ENSMUSG00000098266, Serpinb6b, Nqo2, Tubb2b, Prpf4b, ENSMUSG00000113170, ENSMUSG00000113770, Fars2, Lyrm4, Riok1, Cage1, ENSMUSG00000114662, Smim13, Phactr1,
Cd83, Gm47805, Jarid2, Dek, ENSMUSG00000114681, Id4, Phf2, ENSMUSG00000086889, Ninj1, Fgd3, ENSMUSG00000113399, Unc5a, Mxd3, Smad5, ENSMUSG00000098614, ENSMUSG00000098732, Isca1, ENSMUSG00000089875, ENSMUSG00000080666, Mir3074-1, Mir24-1, Cdc14b, Zfp708, Ell2, ENSMUSG00000114125
